Organism: Mus musculus
Source: Alliance of Genome Resources disease annotations
Evidence codes: IEA electronic annotation

Associated genes (1):
- Col7a1 (collagen, type VII, alpha 1): implicated via orthology, IEA based on COL7A1 (Hsa)

Disease: pretibial dystrophic epidermolysis bullosa
An epidermolysis bullosa dystrophica that is characterized by recurrent blistering and scarring, mainly in the pretibial area and that has material basis in heterozygous or compound heterozygous mutation in the type VII collagen gene (COL7A1) on chromosome 3p21. The lesions often show lichenoid features. Pretibial epidermolysis bullosa is allelic to autosomal dominant and recessive dystrophic epidermolysis bullosa.
Identifier: DOID:0080988
Synonyms: Epidermolysis Bullosa Dystrophica, Pretibial; pretibial DEB; Pretibial Epidermolysis Bullosa
Parent terms: is a epidermolysis bullosa dystrophica
